Relations of Homo sapiens C1GALT1C1 in curated interaction databases, through Pathway Commons

C1GALT1C1 interacts with ADPGK (IntAct/BioGRID) [PMID 28514442, 33961781]; B3GNT2 (IntAct/BioGRID/HPRD) [PMID 12464682, 26186194, 28514442, 33961781]; C1GALT1 (IntAct/BioGRID) [PMID 18695044, 21496458]; CANX (BioGRID) [PMID 35271311]; CHRNA4 (BioGRID) [PMID 33961781]; CLEC12B (BioGRID) [PMID 33961781]; CSPG5 (BioGRID) [PMID 33961781]; CX3CL1 (BioGRID) [PMID 33961781]; FUT1 (BioGRID) [PMID 33961781]; HPN (BioGRID) [PMID 33961781]; HTR3A (IntAct/BioGRID) [PMID 28514442, 33961781]; HTR3C (BioGRID) [PMID 26186194]; IL17F (BioGRID) [PMID 33961781]; KCNK16 (BioGRID) [PMID 26186194]; KLRC1 (BioGRID) [PMID 33961781]; LGALS3 (BioGRID) [PMID 18695044]; NR3C1 (BioGRID) [PMID 31182584]; NRG1 (BioGRID) [PMID 26186194]; OGFOD3 (BioGRID) [PMID 26186194]; PDGFRA (BioGRID) [PMID 33961781]; RNF41 (IntAct/BioGRID) [PMID 26496610]; SLC39A5 (IntAct/BioGRID) [PMID 28514442, 33961781]; SLC39A8 (IntAct/BioGRID) [PMID 28514442, 33961781]; ST14 (BioGRID) [PMID 33961781]; ST3GAL4 (IntAct/BioGRID) [PMID 26186194, 28514442, 33961781].
C1GALT1C1 interacts with TGOLN2 (BioGRID) [PMID 35696571]; TMPRSS13 (BioGRID) [PMID 33961781]; TOR1A (IntAct/BioGRID) [PMID 28514442]; ZACN (BioGRID) [PMID 26186194].